positive regulation of chylomicron remnant clearance (GO:0090321)
Homo sapiens, miEAA, GO Annotations indirect mature

microRNAs (13):
- hsa-miR-1178-3p
- hsa-miR-1197
- hsa-miR-3165
- hsa-miR-335-5p
- hsa-miR-4434
- hsa-miR-4516
- hsa-miR-4531
- hsa-miR-513a-5p
- hsa-miR-552-3p
- hsa-miR-5703
- hsa-miR-6880-5p
- hsa-miR-8071
- hsa-miR-8080
